abnormality of the ribs
Homo sapiens, Harmonizome dataset GWASdb SNP-Phenotype Associations

An anomaly of the rib. (Human Phenotype Ontology, HP_0000772)

Link: http://jjwanglab.org/gwasdb/gwasdb2/gwasdb2/go_trait/HP:0000772
Set type: phenotype
Association: gene-phenotype associations by manual GWAS curation
Measurement: genetic association by data aggregation from genome-wide association and other genetic association studies

Genes (365):
HLA-DRA, IL23R, STAT4, TSBP1, LPP, ATG16L1, NOTCH4, TNXB, BLTP1, OTUD3, ATXN2, ITGAM, HLA-DPA1, ERBB3, BAG6, TAP2, MCCD1, CARINH, HLA-F-AS1, EHMT2, CLEC16A, HLA-DMB, C2, NAA25, CD58,
NKX2-3, ETS1, CTSH, HLA-DQA2, HLA-DQB2, HLA-DRB4, IL13, EVI5, TAGAP, ZGPAT, CFB, TRAF1, TNFRSF1A, TNFSF14, AHI1, TNPO3, LACC1, BTNL2, PUS10, TNIP1, HLA-DQA1, TNFAIP3, GSDMB, CEP43, MST1,
MMEL1, BACH2, GLIS3, ANKRD55, CD86, SIRPG, IL2RA, HLA-DMA, CCR6, CD69, IFIH1, PRKD2, CYP24A1, METTL1, CDSN, PSORS1C1, POU5F1, CTLA4, CBLB, STAT3, SP140, PTPN2, TNFSF15, TCF19, SLC30A7,
KIF1B, BANK1, RNF5, BRD2, NCOA5, SPRED2, PPT2, CDKAL1, ZMIZ1, STAT2, LOC100506459, ITLN1, JAZF1, INAVA, ATXN2L, AGAP2, HORMAD2, SBNO2, DHX16, ICOSLG, AGER, TIMMDC1, MALT1, CD247, CD6,
IGF2, PHRF1, DKKL1, MAPK1, ZNF767P, SKAP2, ICOS, RNASEL, HLA-DPB1, PXK, PLEK, PVT1, ARHGAP31, CD40, CLECL1, CD226, SPATA2, MPV17L2, MERTK, C6orf15, ADAD1, SLC15A2, UBASH3A, BATF, CIMAP1B,
IL7R, CTNNA3, MLANA, ZFP90, LOC100506047, SLC44A4, IL17REL, MACIR, FAM107A, HLA-F, RPS6KB1, KCNMA1, ZBTB46, MANBA, SOX5, PRRC2A, HSPA1L, WHR1, MGAT5, EPS15L1, SKIC2, HCG22, HACE1, PRKRA, SPEF2,
LOC100294145, NELFE, SAE1, AK5, SUMF1, MSH5, MPHOSPH9, MYNN, SNHG28, TMEM39A, CLSTN2, SYK, GRB10, ARHGEF10, GPC5, PVR, ZNF433, KIF21B, VAV2, TRIM31, KANK1, MUCL3, LINC01551, ASAP1, PDZRN4,
CSMD1, LEKR1, NDFIP1, DNAJB11, RAPGEF5, RPL5, RREB1, RELN, FCRL3, NRXN1, MOG, C1GALT1, ALPK2, TRIM2, EGFL6, CHST12, PLCL2, NLRP11, CARMIL1, SLC24A3, TIAM1, TOGARAM2, TLL1, PCSK5, YWHAG,
MET, AXDND1, OPCML, TG, KPNB1, IL12A, LOC100506023, NCKAP5, GPR75-ASB3, SAMD12, VTI1A, POPDC3, POU2F3, FHIT, DDX39B, IMMP2L, HSDL1, ETV6, CDH18, PCDH7, DYSF, DIPK1A, ELMO1, ERBB4, PHACTR2,
HS6ST3, TRIM10, HDAC9, SDCBP2, NXN, TBC1D4, CLDN14, RNF213, PARD3B, TNKS, SMAD3, EFNA5, APBB1IP, MCTP2, CNDP2, GRM7, DGKQ, DPPA2, PKIA, HEMK1, RBMS3, CCHCR1, MAML3, GATC, CYFIP1,
NKAIN2, ALDH1A2, EVA1A, HSD17B2, CD300A, ZNF423, NSD1, CASK, COL27A1, SLIT3, NPHS2, DENND1A, ERG, TGFBR3, LRRC4C, PSORS1C2, ANKRD26P3, GRIK1, NRG1, GALNT17, CTNND2, STX8, E2F5, MAGEB10, TNP2,
RBFOX1, TRAPPC9, ST6GALNAC3, LOC388210, CACNA2D1, CPVL, MUC22, PTCHD1-AS, CPE, KSR2, ARHGEF12, CADM2, MUC21, SYN3, ZBTB20, CRACD, CPNE4, AACS, RIN2, BABAM2, ARHGEF3, TRIM26, ASB3, APOM, DNAAF4,
A2ML1, PLXNA2, CNTN6, ROBO2, OSBP2, NCF4, IL6, EPHA6, SFSWAP, LOC158435, RPS6KA1, ARHGAP17, PPP3CA, ZFP69, IL7, RAB3B, HNRNPLL, RRP1B, ALK, ARMC9, GFI1, AGBL1, KDM4C, TSPAN16, IRAK2,
GRIK4, GIMAP1-GIMAP5, DSCAML1, NOL10, TENM4, CENPM, AGPAT1, CHODL, RSPO2, NPAS3, C1QB, SUSD3, DOCK2, SORBS2, CADPS2, FBXO32, USP8, HPGDS, DNM3, LRRK1, UNC5B, PTGER3, CTNNA2, ICAM3, PDZD2,
CDH11, TTYH2, IL12RB2, HAPLN1, COL25A1, PAK5, TAFA1, MXD1, HDGFL3, DIAPH1, CYB5B, LOC440600, KLRB1, DSCAM, STK39
